Transcription factor: ZFP1 (ZFP1 zinc finger protein)
Species: Homo sapiens
Database: ChEA3 tissue library, endocrine glands
Content: genes co-expressed with the factor in samples of this tissue

Co-expressed genes (300):
SLC19A4P, CCNB3, FUNDC2P2, ZNF439, AC005722.4, FAM120C, HMGB1P10, LRRIQ3, BCL2L12, ADRA1D, TUBA4B, SPRN, TBC1D25, C2orf78, PCDHGA3, CFC1B, IGLV3-15, THA1P, NLRP2B, RP11-361M4.1, RP11-455B2.9, CFC1, DHRS4L1, GRK6, MTND4P16,
RP11-546B8.1, MTHFD1P1, SPDYE12, HNRNPA1P26, PHF7, RAD51, GABRG2, RP11-77H9.1, OR5BK1P, HOXC4, SERBP1P5, RPL36P18, TRIM21, TTLL6, MRPS22, SHLD1, PHF13, TRPM1, RASA4CP, CLDN18, ZDHHC19, RPL3P5, ADORA2A, FRG1JP, AC009133.22,
AC007318.5, PRXL2B, STOML2, MAGEH1, ORC3, RP11-500M8.7, TK1, MTND4P26, MTCO1P15, TBX18, EIF3FP3, POC5, CCL3, XKRX, GTF2H3, VPS33A, C1QTNF4, MRPL11, RPL7AP26, CTH, PSMC3IP, E2F6, RP11-193H5.7, RASIP1, RPL7P8,
FBXO31, RBM34, WASH7P, PABPC1L2A, RASA4DP, CENPP, AP000344.4, PNOC, ANKRD19P, FABP7, CEP15, PPP6C, CELA2B, SPDYE11, PAF1, SPDYE15, RPSAP11, MINDY3, BMP3, ZNF671, SAYSD1, UFSP2, UQCC4, RP11-1023L17.2, CSPG4P13,
STAMBP, OSR1, MTCO1P18, UBL4A, C6orf163, SNTG2, TIMM29, ZNF277, NT5M, HDAC11, HSPD1P2, CLCN3P1, VRTN, PDZD4, AGAP14P, ZC2HC1B, RUMY3, NLRP11, LRWD1, UROD, RP11-174O3.1, ZNF764, HSD17B8, MYL12AP1, PCIF1,
B3GNT6, BTF3P2, H3C9P, DUS3L, TMPRSS11BNL, SIRT5, S100PBP, TIMM10, RPS10P2, ADGRD2, RP11-1396O13.2, MTND5P13, WIPI2, USP2, USP49, HOXD8, PZP2P, ABCC2, TTC12, EHMT2, ABHD10, RP11-123C21.2, GAPDHP32, SMG1P7, ATP8B3,
GUSBP5, ZFP37, AK4P6, RP11-458F8.3, TLK2P1, RFNG, FUZ, MZF1, SLC25A14P1, TEX14, RP11-292B8.2, ZSCAN5B, PHF21B, AC138645.2, NUCKS1P1, STRA8, PTGER1, RP1-321E8.5, RP11-726G23.12, SEPTIN10P1, CTD-2132H18.5, PPP1R3F, KRT18P25, KRT18P46, TRIM60P13,
OTX2, CCL3L1, HMGB1P21, KRT18P16, IRX5, OR2R1P, KRT16P3, CCDC121, TPTE2P3, PSMB9, GNL3L, TSPYL3, NR6A1, FRG1HP, FRG1GP, THAP8, AC005255.5, NECAB1, LRG1, RPL31P61, OSBPL5, REC8, MPC1, ST13P2, MANEAL,
KRT18P55, KRT18P38, PCDHGB8P, KRT18P65, ATF4P3, ZNF723, AC073264.10, APOOP5, CHLSN, RPL21P10, GRIP1, PCED1A, CARD10, GCKR, MEIOB, HFM1, SPATA3, GOLGA7B, THAP11, CYCSP45, RBM46, WNT4, RPF1, SLC27A3, RP11-864N7.2,
RP11-346D6.4, KCND1, FLYWCH2, RP11-50D9.1, ATP6V0A4, AC006011.4, CEP63, RP3-476K8.4, AC092718.1, MXRA5Y, PCLO, SPDL1, SS18L2, FABP5P11, COP1, RPL21P119, TOR1A, AC000089.3, GSTA2, SPINK2, RPL17P44, NOP16, MTCO1P42, WHR1B, NEMF,
GPR21, MTND1P15, FAM86EP, POLR3C, PIGX, EZHIP, PSMC1P11, UTP14A, TPH1, TXK, ACY3, NUDT18, PABPC1P11, BIK, MRPL2, RPS24P8, CHTF8P1, MRGBP, MED31, SHLD2P1, ST13P18, MED10, ENO1P1, WDR70, HAUS4,
CHID1, AC006116.27, CLPS, GYG2P1, SPANXN1, APPBP2, DENND10P1, GLRX3, ESPL1, KLHL32, NPR2, NOS2P3, RP11-408P14.1, CFAP107, BCL3, E2F5, PAGR1, CEP41, RP11-67P15.1, SIAH3, HTR7, ZSCAN4, RPL7P50, ZNF717, VIPAS39
